Organism: Homo sapiens
Source: miEAA, NPInter mature

microRNAs (1):
hsa-miR-23a-3p

microRNA set: KIF20A
